UFM1 conjugating enzyme activity
Drosophila melanogaster, Gene Ontology annotations

Isoenergetic transfer of UFM1 from one protein to another via the reaction X-UFM1 + Y = Y-UFM1 + X, where both the X-UFM1 and Y-UFM1 linkages are thioester bonds between the C-terminal amino acid of UFM1 and a sulfhydryl side group of a cysteine residue.

Identifier: GO:0061657
Parent terms: is a ubiquitin-like protein conjugating enzyme activity; is a UFM1 transferase activity
Aspect: molecular function
Evidence codes: IEA electronic annotation; ISS sequence or structural similarity

Genes annotated directly (1):
- Ufc1 (Ubiquitin-fold modifier conjugating enzyme 1): enables, IEA; ISS
